negative regulation of intracellular protein transport
Homo sapiens, Harmonizome dataset GO Biological Process Annotations

Any process that decreases the frequency, rate or extent of the directed movement of proteins within cells. (Gene Ontology, GO_0090317)

Link: http://amigo.geneontology.org/amigo/term/GO:0090317
Set type: biological process
Association: gene-biological process associations from curated gene annotations
Measurement: association by literature curation

Genes (75):
ADIPOQ, ANGPT1, APC2, APOD, AXIN2, BARD1, BMP7, C1QTNF3, CABP1, CCDC22, CD36, CDK5, CHP1, CSK, CYLD, DAB2IP, DACT3, DMTN, DYRK2, EMD, FAF1, FAM89B, FBXW11, FZD1, G3BP2,
GAS6, GDI1, GOPC, GSK3B, IL10, INPP5K, ITGB1BP1, KCNE1, LITAF, LRRK2, LYPLA1, LYPLAL1, MAPK7, MDFI, MDFIC, MTOR, MXI1, NF1, NFKBIA, NFKBIE, NFKBIL1, NLRP3, PARK7, PARP10, PBLD,
PDE2A, PKD1, PKD2, PKDCC, PKIA, PKIG, PPM1A, PPM1B, PSMD10, RAB23, RANGAP1, SFRP5, SNAI2, SOX4, SP100, SRI, SUFU, TACC3, TBC1D10C, THRA, TONSL, TXN, UACA, USP17L2, WWTR1
